Organism: Homo sapiens
Source: Harmonizome dataset GeneRIF Biological Term Annotations
Set type: biological term
Association: gene-biological term associations from literature-supported statements describing functions of genes
Measurement: association by literature curation

Genes (154):
ABCB1 ABL1 ACKR3 ADORA2B ADRB2 APOC2 ARID5B ATAD3A ATAD3B ATP7B BACE1 BDKRB2 BRAF BRCA1 C5AR1 CACNA1H CALCA CALCRL CARTPT CCL5 CCR3 CCR5 CD34 CD81 CD82
CD99 CFTR CHRNB1 CHRND CLPX CMA1 CNR1 CSF1 CTCF CTNNB1 CXCL8 CXCR2 CXCR3 CXCR4 DICER1 DRD3 DUSP10 E2F1 EBF1 EDN1 EDNRA EDNRB EGFR EPHA5 EXO1
F10 F9 FGF2 FGF8 FMR1 FOS FSHR GABBR1 GABRA1 GADD45B GHRL GJB2 GLRA1 GNA15 GNRHR GPC1 HDAC8 HIF1A HUS1 IGFBP3 IGLV@ IL10 IL15 IL1B IL32
KCNH2 KIT KRAS LHCGR LIPH MAP2K7 MC4R MCOLN3 MDM2 MFGE8 MIR146A MIR155 MIR203A MIR205 MIR9-1 MPG MSH2 MSH3 MTOR MYC NANOG NECTIN1 NECTIN4 NFKB1 NOS2
NUP98 OPALIN PDGFRA PDGFRB PECAM1 PIN1 PKD2 PLAU POU5F1 PPARD PRL PTBP2 RAD1 RAD50 RAD9A RAE1 RXFP1 RYR1 SCN4A SLC2A1 SLC44A2 SLC6A1 SLC6A3 SNAI1 SOD1
SOX2 SPINK1 SPINK7 STING1 SYT1 TARDBP TAS1R2 TAS2R1 TBCC TGFB1 THAP1 THBS1 TLR4 TNFSF10 TP53 TP73 TSG101 TSHR TTK TWIST1 UBE2I USP14 UTS2R VANGL1 VDAC1
VEGFA VEGFC VHL WLS

Gene set: loops
